Organism: Mus musculus
Source: Mouse Genome Informatics, Mammalian Phenotype annotations of single-gene genotypes

Genes whose perturbation gives this phenotype (1):
- Nkx3-1 (NK3 homeobox 1): Nkx3-1<tm1Hha>/Nkx3-1<tm1Hha> PMID:10906459; Nkx3-1<tm1Siz>/Nkx3-1<tm1Siz> PMID:11002344

Further genes annotated to more specific terms (2):
Edar Sox2

Phenotype: abnormal palatine gland morphology
any structural anomaly of the salivary gland of the hard palate
Identifier: MP:0000615
Synonyms: abnormal glandulae palatinae morphology
Parent terms: is a abnormal minor salivary gland morphology; is a abnormal mucous gland morphology
Child terms with annotated genes: decreased ductal branching in the palatine gland (1); absent palatine gland (2)
